Organism: Homo sapiens
Source: Harmonizome dataset GeneSigDB Published Gene Signatures
Set type: PubMedID
Association: gene-PubMedID associations by PubMedID of publication reporting gene signature
Measurement: association by data aggregation

Genes (40):
- KRAS (KRas proto-oncogene, GTPase)
- RPS6KA3 (ribosomal protein S6 kinase A3)
- MAL (mal, T cell differentiation protein (MAL blood group))
- SCEL (sciellin)
- ITPR3 (inositol 1,4,5-trisphosphate receptor type 3)
- G0S2 (G0/G1 switch 2)
- FN1 (fibronectin 1)
- FOXQ1 (forkhead box Q1)
- MTSS1 (MTSS I-BAR domain containing 1)
- TGFA (transforming growth factor alpha)
- TTBK2 (tau tubulin kinase 2)
- GDF15 (growth differentiation factor 15)
- TIMP1 (TIMP metallopeptidase inhibitor 1)
- HMGA2 (high mobility group AT-hook 2)
- IL1RN (interleukin 1 receptor antagonist)
- PLAG1 (PLAG1 zinc finger)
- TNC (tenascin C)
- MET (MET proto-oncogene, receptor tyrosine kinase)
- ADGRG1 (adhesion G protein-coupled receptor G1)
- PSD3 (pleckstrin and Sec7 domain containing 3)
- DOCK9 (dedicator of cytokinesis 9)
- LY75 (lymphocyte antigen 75)
- PLAU (plasminogen activator, urokinase)
- LRRK2 (leucine rich repeat kinase 2)
- PDZK1IP1 (PDZK1 interacting protein 1)
- RUNX2 (RUNX family transcription factor 2)
- PTPRE (protein tyrosine phosphatase receptor type E)
- PRDM1 (PR/SET domain 1)
- PHLDA2 (pleckstrin homology like domain family A member 2)
- SFN (stratifin)
- MUC15 (mucin 15, cell surface associated)
- SFTPB (surfactant protein B)
- SLC27A6 (solute carrier family 27 member 6)
- MUC1 (mucin 1, cell surface associated)
- EGFR (epidermal growth factor receptor)
- DCSTAMP (dendrocyte expressed seven transmembrane protein)
- SERPINA1 (serpin family A member 1)
- EPS8 (EGFR pathway substrate 8, signaling adaptor)
- TACSTD2 (tumor associated calcium signal transducer 2)
- IL1RAP (interleukin 1 receptor accessory protein)

Set: 17703498-Table2
Study: PMID:17703498
Link: http://genesigdb.org/genesigdb/signaturedetail.jsp?signatureId=17703498-Table2
